Set: TG(16:1(9Z)/16:1(9Z)/20:0)[iso3]
Species: Homo sapiens
Database: Harmonizome dataset HMDB Metabolites of Enzymes
Link: http://www.hmdb.ca/metabolites/HMDB05431
Set type: metabolite
Association: protein-metabolite associations by manual literature curation
Measurement: association by literature curation

Genes (30):
PLB1, PNLIPRP1, LIPG, CPT1A, PNLIPRP3, MOGAT1, LIPF, LIPC, DGAT2, P4HB, PLIN4, MOGAT2, LPL, MGLL, LIPA, LIPE, PNPLA3, APOC2, CPT1B, CEL, DGAT1, GPAT3, MOGAT3, PNPLA4, PNLIP,
MTTP, CES1, PNPLA2, CPT2, PNLIPRP2
